Gene-disease associations from all sources, text mining included, DisGeNET
Organism: Homo sapiens

GLYCOGEN STORAGE DISEASE IXa1: PHKA2, PHKA2-AS1
GLYCOGEN STORAGE DISEASE Ic: SLC37A4, TRAPPC4, PTH, SLC34A1, SLC17A3
GLYCOGEN STORAGE DISEASE XV: GYG1
GLYCOGEN STORAGE DISEASE, TYPE IIIa: AGL
GLYCOGEN STORAGE DISEASE, TYPE IIIb: AGL
GLYCOSYLPHOSPHATIDYLINOSITOL BIOSYNTHESIS DEFECT 11: PIGW, MYO19
GLYCOSYLPHOSPHATIDYLINOSITOL BIOSYNTHESIS DEFECT 15: GPAA1
GLYCOSYLPHOSPHATIDYLINOSITOL BIOSYNTHESIS DEFECT 16: PIGC, C1orf105
GLYCOSYLPHOSPHATIDYLINOSITOL BIOSYNTHESIS DEFECT 17: PIGH
GLYCOSYLPHOSPHATIDYLINOSITOL BIOSYNTHESIS DEFECT 18: PIGS
GM2-GANGLIOSIDOSIS, ADULT: HEXA, HEXB
GM2-GANGLIOSIDOSIS, ADULT-ONSET: HEXA, HHEX
GM2-GANGLIOSIDOSIS, CHRONIC: HEXA
GM2-GANGLIOSIDOSIS, LATE ONSET: HEXA, FCGRT
GM2-GANGLIOSIDOSIS, SUBACUTE: HEXA
GM2-ganglioside accumulation: GM2A, HEXA
GRACILE SYNDROME (disorder): BCS1L, ABCB6
GRANULOMATOUS DISEASE, CHRONIC, AUTOSOMAL RECESSIVE, CYTOCHROME b-POSITIVE, TYPE III: NCF4, NCF1, MGAT2
GRAVES DISEASE, SUSCEPTIBILITY TO, 1: ENG
GREIG CEPHALOPOLYSYNDACTYLY SYNDROME, SEVERE: GLI3
GRISCELLI SYNDROME, TYPE 1: MYO5A
GRISCELLI SYNDROME, TYPE 2: RAB27A, FHL3, GLUL, UNC13D
GRISCELLI SYNDROME, TYPE 3: MLPH, MYO5A
GROWTH RESTRICTION, SEVERE, WITH DISTINCTIVE FACIES: IGF2, INS-IGF2
GROWTH RETARDATION, INTELLECTUAL DEVELOPMENTAL DISORDER, HYPOTONIA, AND HEPATOPATHY: IARS1
GSD IV, Classic Hepatic: GBE1
GSD IV, Neuromuscular Form, Childhood: GBE1
GSD IV, Neuromuscular Form, Congenital: GBE1
GSD IV, Neuromuscular Form, Fatal Perinatal: GBE1
GYRATE ATROPHY OF CHOROID AND RETINA WITH PYRIDOXINE-RESPONSIVE ORNITHINEMIA: OAT
Gadolinium deposition disease: PART1
Gait Apraxia: MECP2
Gait Ataxia, Sensory: ATXN7
Gait Disorder, Sensorimotor: L1CAM, SOD1, MSL3, TTC19
Gait Disorders, Neurologic: L1CAM, SOD1, MSL3, TTC19
Gait deviation: F11, PTCRA
Gait instability, worse in the dark: RNF170
Gait, Athetotic: L1CAM, SOD1, MSL3, TTC19
Gait, Broadened: L1CAM, SOD1, MSL3, TTC19
Gait, Festinating: L1CAM, SOD1, MSL3, TTC19
